# nicotine response variant

Organism: Caenorhabditis elegans
Source: WormBase phenotype annotations

Animals exhibit variations in the response to the addition of nicotine compared to that observed in control animals. Nicotine is a cholinergic agonist.

Genes whose perturbation gives this phenotype (14):
- acr-11 (AcetylCholine Receptor): (allele) WBPaper00066493
- acr-15 (Acetylcholine receptor subunit alpha-type acr-15): (allele) WBPaper00041959
- acr-16 (Acetylcholine receptor subunit alpha-type acr-16): (allele) WBPaper00066493
- acr-21 (AcetylCholine Receptor): (allele) WBPaper00066493
- acr-5 (Acetylcholine receptor subunit alpha-type acr-5): (allele) WBPaper00041959
- acr-9 (AcetylCholine Receptor): (allele) WBPaper00066493
- dop-1 (Dopamine receptor 1): (allele) WBPaper00041959
- dop-2 (Dopamine receptor 2): (allele) WBPaper00041959
- dop-4 (Dopamine receptor 4): (allele) WBPaper00066493
- hsf-1 (Heat shock transcription factor hsf-1): (allele) WBPaper00049091
- tag-180 (VWFA domain-containing protein): (allele) WBPaper00066493
- unc-36 (Voltage-dependent calcium channel unc-36): (allele) WBPaper00066493
- unc-38 (Acetylcholine receptor subunit alpha-type unc-38): (allele) WBPaper00066493
- unc-63 (Acetylcholine receptor subunit alpha-type unc-63): (allele) WBPaper00066493

Further genes annotated to more specific terms (70):
acr-8, ant-1.1, ant-1.3, appg-1, best-24, bus-8A, bus-8B, C05C9.1, C06A1.9, catp-6, ccr-4, cdc-48.1, col-51, cpsf-1, dbl-1, eat-6, exc-12, F33E11.3, F44E5.1, glr-9, hmit-1.2, hsp-3, ifa-1, K01A11.3, K01D12.15,
K01D12.7, kin-20, let-2, lev-1, lev-8, lotr-1, mak-1, mak-2, mca-2, mca-3, met-1, mlt-11, mltn-3, mltn-5, mnk-1, mup-2, nra-1, nra-2, nra-3, nra-4, patr-1, pgp-12, pmk-1, pmk-3, ptr-14,
R166.7, ribo-1, sma-6, snpc-4, soc-1, sra-3, srr-10, ssl-1, T04F3.1, T20B12.3, tax-6, tnt-2, tufm-1, unc-22, unc-29, unc-87, unc-89, vit-6, wrm-1, Y48G1C.8

Identifier: WBPhenotype:0001573
Parent terms: is a drug response variant
Child terms with annotated genes: nicotine hypersensitive (52); nicotine resistant (21)
